microRNA set: ZNF32-AS2
Species: Homo sapiens
Database: miEAA, NPInter mature

microRNAs (1):
- hsa-miR-106a-3p
